Organism: Gallus gallus
Source: Gene Ontology annotations
Aspect: molecular function
Evidence codes: IBA biological aspect of ancestor

Genes annotated directly (1):
- SCD (stearoyl-CoA desaturase): enables, IBA

GO term: palmitoyl-CoA 9-desaturase activity
Catalysis of the reaction: hexadecanoyl-CoA + 2 Fe(II)-[cytochrome b5] + O2 + 2 H(+) = (9Z)-hexadecenoyl-CoA + 2 Fe(III)-[cytochrome b5] + 2 H2O.
Identifier: GO:0032896
Synonyms: palmitoyl-CoA delta9-desaturase activity
Parent terms: is a acyl-CoA desaturase activity
